Organism: Homo sapiens
Source: Harmonizome
Proteins participating in complexes by manual literature curation

RANBMP-CD39 complex: ENTPD1, RANBP1
Fmrp-Lgl complex: FMR1, LLGL1
ILF3-XPO5 complex: ILF3, XPO5
Hop2-Mnd1 complex: MND1, PSMC3IP
MKP3-CK2alpha complex: CSNK2A1, DUSP6
CASK-LIN7C-APBA1 complex: APBA1, CASK, LIN7C
Kif17-Lin10 complex: PHAF1, KIF17
PAR4-BACE1 complex: BACE1, PAWR
GRASP-GRP1 complex: CYTH3, TAMALIN
IMP3-IMP4-MPP10 complex: IMP3, IMP4, MPHOSPH10
Pcdhga1-Pcdhga3 complex: PCDHA4, PCDHGA3
  A protein complex that contains the cell adhesion molecules protocadherin-alpha-v4 and protocadherin-gamma-a3, and is involved in the regulation of protein localization to the plasma membrane. (Gene Ontology, GO_0071185)
ABI1-WASL complex: ABI1, WASL
AP3D1-AP3S2 complex: AP3D1, AP3S2
BNIP2-ARHGAP8 complex: ARHGAP8, BNIP2
LIN9-BMYB complex: LIN9, MYBL2
RAD51B-RAD51C-RAD51D-XRCC2-XRCC3 complex: RAD51B, RAD51C, RAD51D, XRCC2, XRCC3
Rab11Fip2-Ap2a complex: RAB11FIP2
PLEKHM2-KIF5B complex: KIF5B, PLEKHM2
CTFC-TAF1 complex: CTCF, SET
Cd2ap-Fyn complex: CD2AP, FYN
hNURF complex: BPTF, RBBP4, RBBP7, SMARCA1
ABI1-WASF2 complex: ABI1, WASF2
SMC1-SMC3 complex: SMC1A, SMC3
  The core heterodimer of a cohesin complex; a structure required for sister chromatid cohesion in eukaryotes. (Gene Ontology, GO_0008280)
SNF2L-RSF1 complex: RSF1, SMARCA1
TTP-AGO4 complex: AGO4, ZFP36
P-TEFb.4 complex: CCNK, CDK9
DIPA-MCRS1 complex: CCDC85B, MCRS1
BMP4-TWSG1 complex: BMP4, TWSG1
TRF1-TIN2 complex: ACD, POT1, TERF1, TERF2, TERF2IP, TINF2
APPBP1-UBA3 complex: NAE1, UBA3

Collection: CORUM Protein Complexes
